# BB30-HNC

Organism: Homo sapiens
Source: Enrichr library DepMap CRISPR GeneDependency CellLines 2023
Set type: genes whose CRISPR knockout reduces the fitness of a cancer cell line
Resource: https://depmap.org/

Genes (357):
ZNF2, ARF6, POLR2M, SERINC4, CFDP1, PRKAG1, ERAL1, CUL2, THRAP3, C1D, INTS13, H1-2, MITD1, TPRKB, LCE3A, TRNAU1AP, JUNB, M1AP, STAG1, ABHD15, RPL7L1, TMT1A, TUFM, TOPAZ1, SPECC1L,
AKIRIN1, USE1, UFL1, PDCL3, RPSA, H4C5, ZZZ3, EDF1, MED25, RRN3, LRRC42, NGLY1, ZNF658, MRE11, COG4, LSM14A, RPL36A, FOSL1, RBM10, RPL23A, COX6B1, SIGLEC11, TEAD1, CEP55, SPINT1,
WDR36, SUZ12, SPICE1, MTIF2, KCNJ9, INTS15, PLA2G12A, LTF, UAP1, MED7, PLEKHM1, INHBE, EIF3L, CAMLG, PCM1, IDH3A, LRRC37B, MSL1, H2AC8, ZFX, KATNB1, GAB4, SHC1, H4C1, ACAA2,
TIPARP, C19orf25, BRD7, GSDMA, VPS4A, ARID5A, GSTM3, SP7, HAO2, BTBD7, KLF5, TUBB4B, RPUSD4, ZNFX1, MRPL9, PRCC, DDA1, SNRPD3, NDUFB1, MGAT4A, TNPO1, PEX11B, HYI, RPL35A, SULT1C3,
SFTPB, NFYA, EPOP, KAT2A, INTS10, ALG6, WDR70, BRI3, NIPBL, GPR160, PNKP, RCN1, METTL17, UBA5, VPS54, SLMAP, CSDE1, CHP1, CPAMD8, PRPF39, CCDC12, CAB39, EFNA3, CHCHD5, FUT4,
RSAD1, TEFM, ORC3, RPL6, ALX3, DNAJA1, TMEM127, SNRPA, SMIM7, ANGPTL5, E2F1, MRPS30, VCAN, ALG10B, STARD7, ANAPC13, SPAG5, LCE1F, H2AC7, UTP14A, RBSN, TIPE2, LAMTOR4, VPS52, EEF1A1,
COA3, CPNE2, IGLON5, AMY2A, TDRKH, NUP35, HUS1, ASIC1, GOLT1B, CDK5RAP3, MARK2, AARS2, BET1, PTP4A1, GOT2, EXT1, SETD2, MRPL58, CCDC51, EGFR, MRPS15, KRABD5, YEATS2, MEAF6, KDM8,
H3C7, KCND3, ARHGEF7, METTL15, KCNIP3, LGALS9, VTCN1, SCYL1, TAF6L, MED15, CFAP300, NSRP1, INTS14, RPL15, MYO15A, NFKBIE, BRAT1, ALDOC, CCP110, LLPH, BARD1, UFC1, ATP13A1, ITPRID2, USB1,
ZFAND5, RIIAD1, WDR73, RBM4B, DRAP1, YAP1, SEPHS2, BPNT2, SPTSSA, LIG3, SCNM1, BAZ1A, TYRO3, ATP23, PRADC1, COPRS, SPMAP1, POGZ, TSEN34, ATP5MG, CPB1, RRAD, TSC22D2, TRMT10C, NSMCE2,
PCCB, NAMPT, MRPS2, PPP2R2A, DDX19A, PKN2, ARID2, IST1, UBE3D, COX5B, BIRC2, H3C4, MED19, DLST, NEUROD2, RCC1L, SPRR1B, NEK1, ODR4, UQCRQ, KRT8, MED10, VTI1B, FLII, SAP130,
GET1, DIPK1A, POM121, ENTPD8, PRUNE1, HOXC9, RRP36, RPL21, UXS1, CEACAM6, SLC2A1, ASCC3, PRRC2A, RFC1, PHF12, TARBP2, INTS4, EIF5B, PRDX2, SLC25A38, C18ORF21, FMNL1, NSMCE4A, DHX30, NISCH,
ACTR1B, THAP5, HEXIM1, MRPL47, RAPGEF1, H4C8, POLR1G, ZRANB2, USP18, FBXO41, PARS2, MOGS, XYLT2, DNAJB6, NXT1, FCGR1A, RFK, FIS1, KRTAP21-1, TADA2A, HSP90AA1, MTERF3, MED24, GRAP, CCNC,
CDK6, SMG1, PNISR, PARL, MYO7A, GKN2, H3C11, NSMCE1, AIFM1, TBC1D30, SLC25A5, DDX28, ZNF468, ZNF143, ORC2, RPL13A, NSUN4, SLC4A5, NMS, LYSMD1, GPATCH1, NAA35, COA5, UBE2S, LCE2C,
EPC2, GJA3, YWHAZ, UFM1, INS, TXNRD1, SSX5, SNRNP48, BLTP2, CAPRIN1, UNC50, ICE2, CXADR, HSD17B10, AJM1, EFR3A, ATXN10, RPS10, ELOF1, PPP1CC, NDUFB4, MSL2, MRPL24, STAMBP, RPS2,
IGSF3, PCNX3, TIMM17A, MIX23, MRPS27, CCDC179, CKS2
